Organism: Homo sapiens
Source: miEAA, miRTarBase mature

microRNAs (1):
hsa-miR-377-3p

microRNA set: FBLN7
